Compound: Adenosine 5'-methylenediphosphate
Species: Homo sapiens
Database: Probes & Drugs

Targets (4):
- IMPA1 (inositol monophosphatase 1): biochemical pActivity 4.6
- PLCG1 (phospholipase C gamma 1): biochemical pActivity 5.66
- NT5E (5'-nucleotidase ecto): inhibitor; biochemical pActivity 8.7; cellular pActivity 5.94
- ENPP1 (ectonucleotide pyrophosphatase/phosphodiesterase 1): biochemical pActivity 5.3; cellular pActivity 4.7
